# negative regulation of Fas signaling pathway

Organism: Canis lupus familiaris
Source: Gene Ontology annotations
Aspect: biological process
Evidence codes: IEA electronic annotation

Any process that stops, prevents or reduces the frequency, rate or extent of Fas signaling pathway.

Genes annotated directly (1):
- TMBIM1 (transmembrane BAX inhibitor motif containing 1): involved in, IEA

Identifier: GO:1902045
Synonyms: down regulation of Apo-1 signaling pathway; down regulation of CD95 signaling pathway; down regulation of Fas receptor signaling pathway; down regulation of Fas signaling pathway; down regulation of FasR signaling pathway; down-regulation of Apo-1 signaling pathway
Parent terms: is a negative regulation of signal transduction; is a regulation of Fas signaling pathway
Regulates: negatively regulates Fas signaling pathway
